Organism: Homo sapiens
Source: Harmonizome dataset GeneRIF Biological Term Annotations
Set type: biological term
Association: gene-biological term associations from literature-supported statements describing functions of genes
Measurement: association by literature curation

Genes (18):
- ACVR1 (activin A receptor type 1)
- CEBPA (CCAAT enhancer binding protein alpha)
- DLL4 (delta like canonical Notch ligand 4)
- KRAS (KRas proto-oncogene, GTPase)
- MIR130A (microRNA 130a)
- MIR192 (microRNA 192)
- MIR301A (microRNA 301a)
- MIR30A (microRNA 30a)
- MIR30B (microRNA 30b)
- MIR30C1 (microRNA 30c-1)
- MIR30C2 (microRNA 30c-2)
- MIR421 (microRNA 421)
- MTA1 (metastasis associated 1)
- NOTCH1 (notch receptor 1)
- PGF (placental growth factor)
- SERPINE1 (serpin family E member 1)
- TWF1 (twinfilin actin binding protein 1)
- VIM (vimentin)

Gene list: mir30c
